Organism: Drosophila melanogaster
Source: Alliance of Genome Resources curated wild-type expression

Genes expressed here (33):
- AP-1gamma (Adaptor Protein complex 1, gamma subunit): (adult stage, immunohistochemistry) PMID:21599933
- CG9308 (uncharacterized protein): (adult stage, immunohistochemistry) PMID:22554671
- crb (crumbs): (adult stage, immunohistochemistry) PMID:28306104
- CrebA (Cyclic-AMP response element binding protein A): (adult stage, RNA in situ) PMID:1508208
- CrzR (Corazonin receptor): (adult stage, in situ reporter) PMID:23197833
- da (daughterless): (spermatogenesis, western) PMID:8217842; (adult stage, western) PMID:8217842
- dsx (doublesex): (adult stage, in situ reporter) PMID:24991959; (adult stage, in situ reporter) PMID:20454565
- eca (eclair): (adult stage, immunohistochemistry) PMID:22554671
- EcR (Ecdysone receptor): (adult stage, immunohistochemistry) PMID:21507325
- fru (fruitless): (adult stage, in situ reporter) PMID:15211467
- Fuca (alpha-L-fucosidase): (adult stage, RNA in situ) PMID:18556148
- Gga (Golgi-localized, gamma-adaptin ear containing, ARF binding protein): (adult stage, immunohistochemistry) PMID:21599933
- Gr8a (Gustatory receptor 8a): (adult stage, in situ reporter) PMID:36691619
- Lgr3 (Leucine-rich repeat-containing G protein-coupled receptor 3): (adult stage, RT-PCR) PMID:25064813
- loj (logjam): (adult stage, immunohistochemistry) PMID:22554671
- mfas (midline fasciclin): (adult stage, RNA in situ) PMID:15056610
- p24-1 (p24-related-1): (adult stage, immunohistochemistry) PMID:22554671
- path (pathetic): (adult stage, in situ reporter) PMID:12324947; (adult stage, in situ reporter) PMID:21425087
- per (period): (adult stage, in situ reporter) PMID:10842219
- Prtl99C (Protamine-like 99C): (adult stage, western) PMID:26673329
- puc (puckered): (adult stage, in situ reporter) PMID:12324941
- rpk (ripped pocket): (adult stage, RNA in situ) PMID:9545267
- Taf4 (TBP-associated factor 4): (adult stage, immunohistochemistry) PMID:17823958
- Taf5 (TBP-associated factor 5): (adult stage, immunohistochemistry) PMID:17823958
- Taf9 (TBP-associated factor 9): (adult stage, immunohistochemistry) PMID:17823958
- Tbp (TATA binding protein): (adult stage, immunohistochemistry) PMID:17823958
- tim (timeless): (adult stage, in situ reporter) PMID:10842219
- trol (terribly reduced optic lobes): (adult stage, in situ reporter) PMID:22841645
- Tsf1 (Transferrin 1): (adult stage, immunohistochemistry) PMID:35781032
- Wnt2 (Wnt oncogene analog 2): (pupal stage P6, RNA in situ) PMID:9553045
- Yp1 (Yolk protein 1): (adult stage, western) PMID:24556521
- Yp2 (Yolk protein 2): (adult stage, western) PMID:24556521
- Yp3 (Yolk protein 3): (adult stage, western) PMID:24556521

Structure: seminal vesicle
Enlarged distal region of the vas deferens. It connects the testis, via the testicular duct, to the main region of the vas deferens. The seminal vesicles taper into the twisted narrow portions of the vasa deferentia, which in turn opens into the anterior ejaculatory duct.
Identifier: FBbt:00004958
Parent terms: is a ventral ectoderm derivative; is a male-specific anatomical entity; is a multicellular structure; part of vas deferens
